Organism: Xenopus laevis
Source: Gene Ontology annotations
Aspect: biological process
Evidence codes: IEA electronic annotation; ISS sequence or structural similarity

Genes annotated directly (3):
- rilpl1.L (Rab interacting lysosomal protein-like 1 L homeolog): acts upstream of or within, ISS
- rilpl2.L (Rab interacting lysosomal protein like 2 L homeolog): acts upstream of or within, ISS
- vsig1.L (V-set and immunoglobulin domain containing 1 L homeolog): acts upstream of or within, IEA

Further genes annotated to more specific terms (1):
lrp2.L

GO term: epithelial cell morphogenesis
The change in form that occurs when an epithelial cell progresses from its initial formation to its mature state.
Identifier: GO:0003382
Parent terms: is a cell morphogenesis; part of epithelial cell development
Child terms with annotated genes: apical constriction (1)
